positive regulation of neutrophil activation
Gallus gallus, Gene Ontology annotations

Any process that activates or increases the frequency, rate or extent of neutrophil activation.

Identifier: GO:1902565
Synonyms: up regulation of neutrophil activation; up-regulation of neutrophil activation; upregulation of neutrophil activation
Parent terms: is a positive regulation of leukocyte activation; is a regulation of neutrophil activation
Regulates: positively regulates neutrophil activation
Aspect: biological process
Evidence codes: IEA electronic annotation

Genes annotated directly (1):
- A0A8V0YSP1: involved in, IEA
